Factor: KLF10 (KLF transcription factor 10)
Organism: Homo sapiens
Source: ChIP-Atlas target genes
Method: ChIP-seq peaks within 1 kb of the transcription start site, averaged over public experiments; at most 1,000 genes are listed

Genes ranked by mean peak score (1000):
RIMOC1, VEZT, FGD6, OSER1, EVI5L, GCDH, SIRT2, NFKBIB, MTMR4, PXMP2, POLE, SLC25A33, SP4, ATP5MJ, MMUT, CENPQ, MCCC1, ARG2, FBH1, ANKRD16, HIF1A, DHRS13, LIN52, ALDH6A1, HHIPL1,
CCDC85C, CAMTA1, ASMTL, FBXW8, MPC1, PEBP1, BCKDHB, CREBRF, PDIK1L, ERLIN2, KAT7, GPBP1, ZNF446, DPY19L4, ZNF771, STARD4, RUBCN, GOLGA3, ASL, UBFD1, EARS2, MTHFD1, EPB41, RMND1, DCPH1,
AVPI1, NRL, DCAF11, PPM1K, SPHK2, WDR25, WARS1, PANK1, GID4, ATPAF2, ZNF576, IRGQ, IKZF5, ACADSB, NUDT16L1, CTH, RUVBL2, GYS1, MYH10, GCAT, TENT5C, OXNAD1, DPH3, MLLT1, NOP16,
HIGD2A, ETFA, TENT5B, TMEM52, ALDH4A1, SIRT4, PPIP5K2, GIN1, AASS, RMI2, WDR74, DCXR, ALKBH7, HS3ST3B1, WDR59, HACL1, BTD, YJU2B, FOXN2, MDM2, NFATC2IP, FAM117A, FDXR, WDR87, SIPA1L3,
PTCD3, POLR1A, ZCWPW1, MEPCE, RBL1, CDKN2C, SFXN2, ARL3, INPP5A, STMN1, AMZ2, NUDT16, PC, DHTKD1, MMACHC, CCDC163, RABGEF1, CELF6, IMP3, RBMXL1, KYAT3, PKNOX1, GMCL1, MARCHF8, CFDP1,
WIPI1, GET4, DCTN2, AFG3L2, SHBG, HK2, FXR2, PPARA, SUV39H1, UBA1, GK, WDFY2, NOLC1, GPT2, CACUL1, SERTAD3, CNDP2, HEY2, ZSWIM9, LIG1, ASPSCR1, FANCE, SEC61A1, PHLPP1, FAM86B2,
GRK6, SELENOK, RTF2, SLC25A42, WBP2, SUCO, RAVER1, ABI1, ALDH7A1, PROCA1, PDP2, RASA2, ZNF774, OSBPL1A, PDE8A, TOB1, RCN2, ZNF408, ARHGAP1, INO80B, EEA1, ORC2, RMC1, TM9SF4, WDR81,
PIGA, GTF2IRD2B, BIRC5, ITSN1, CRYZL1, CNPY2, XPO6, CNOT4, ZNF529, ZBTB37, MOCS1, FRAT2, CTF1, ZCCHC3, LGMN, TTLL1, GPN3, FAM216A, WASF1, CDC40, SACK1D, METTL26, TMEM43, CHCHD4, CCDC146,
SLC33A1, STAT2, THRAP3, SPOUT1, PPM1B, ZNF354A, SLC35B1, ENTPD4, PHF13, SNRPG, IQGAP3, PAFAH2, NKIRAS1, ZNF571, ZNF540, ING5, PDE4DIP, MTMR14, MIGA2, SNAP23, TTC4, FNIP1, DNAJC18, CLU, PPP1R3D,
FAM217B, BDH1, MINDY2, RPS6KA2, ZNF277, DOCK4, ABLIM2, LZTS3, LARP1, DOLPP1, INKA2, DDX20, ZKSCAN2, CERS5, ZFP14, OARD1, NFYA, SUGCT, MPLKIP, SCNM1, LYSMD1, PPP2R5B, APH1A, CGGBP1, DHDDS,
KCTD5, MAZ, LSM14B, HSPH1, GTPBP6, CALCOCO1, NRN1L, SHPK, CTNS, PLIN5, CACTIN, SYNGR4, CHMP4B, MATCAP2, ZMPSTE24, SMARCD2, NME1-NME2, NME1, RMI1, HNRNPK, TERF2, BICD2, SENP2, KMT2B, NUF2,
NUMA1, LRTOMT, NOP9, DHRS1, ZNF461, SYT5, HERC3, ZBTB45, PRRC2A, TPRN, SERPINI1, PDCD10, TMEM102, MCCC2, TUFM, SH2B1, GTF2H4, C8orf82, ATF6B, SLC9D1, SLC4A11, DCUN1D2, FPGS, SLC2A1, PNKD,
AAMP, DCP1A, FAM131A, NRN1, LSG1, FAM185A, PPP1R11, FANCG, RPIA, HNRNPL, ALDH2, PRMT1, RND1, AP3D1, ZNF45, VPS41, CIC, C1orf159, DAPK1, POC1A, CLP1, WDTC1, PRKN, PACRG, PSMD11,
CATSPERG, ORAI1, ZFYVE28, CFAP99, MAP1LC3B, FBXO31, AURKAIP1, PLD6, MRPL40, HIRA, ICE1, PSMC4, IPO4, ZNF221, SLC38A12, NAT9, BOLA1, FBXO48, APLF, RANBP9, VIPR1, SGF29, MUS81, ABCB8, UBL7,
DNM1L, BABAM1, SCAMP3, RPP40, ESPL1, FGFR1, NSA2, GFM2, TOR2A, CCDC126, MFN2, CCAR2, TSC2, NTHL1, UBAC1, LRRC45, CENPX, ZNF764, LUC7L, GATD3B, GATD3, INVS, ERP44, DSTYK, AHCYL2,
DMAP1, CSK, MTHFR, CLCN6, ABAT, KLF10, ADARB1, NCOR2, ZNF354B, CTDP1, MXD3, GPBP1L1, PABPC1, SEC22C, NKTR, FAM86B1, GSPT1, USP30, SIX5, NR2F1, MAD2L1BP, L3MBTL2, GTPBP2, PEMT, LETM1,
SNRPD2, SARAF, QPCTL, NFKBIL1, ATP6V1G2, EIF3C, ZNF527, MRPL24, CACNG7, TTC33, MED23, TFAP4, NDUFS7, TCF3, WDR24, ZNF420, ZNF25, NR6A1, SRCAP, LOC730183, CLPTM1, DHX33, CSRNP2, SAP30, DDIT3,
ZNF324B, TOP3B, NUP107, ZNF891, ZNF10, CALR3, C19orf44, HIF3A, R3HCC1L, TMEM147, ZNF470, SCRIB, ZNF599, ATP5PO, NCOA3, ZFC3H1, THAP2, TEAD1, ARPP19, ZNF554, C19orf53, PLEKHA8, EIF3CL, CD82, ZNF451,
TRMT1L, SWT1, NOS3, DMAC1, RPS6KB2, C8orf76, CA11, VGLL4, TRIP4, UBR2, NDRG1, TBL3, JOSD2, DNAJC28, TTC13, MED24, DDX23, RPL37, TMEM120A, HEXIM2, PSMF1, RAB3A, MITF, POLR3F, DZANK1,
ZNF284, ZNF862, ZNF573, NDUFS3, KBTBD4, PIM1, TMEM222, NUDT13, C12orf43, ZNF449, RAB3C, ZNFX1, ZNF605, ZNF235, KPNB1, SKP2, LMBRD2, ZSCAN32, ZNF174, CLDND1, ZFR, ZNF530, SESN2, MED11, CDK19,
AMD1, MED27, C10orf143, ZNF565, ZNF146, FBXO46, REXO2, ZNF317, ZNF223, ZNF32, PNPLA6, CBX1, ZNF26, UBE2D1, ILF3, USP35, SF3A3, KCTD21, HIRIP3, CCDC117, KBTBD7, CLPP, MED15, BCORL1, AKAP1,
RNASEH2A, USP48, MAF1, PPP6C, ZNF567, TACO1, NAPB, METTL8, DCAF17, VPS9D1, SMG8, AP2S1, VAPA, SLC37A3, MRPS31, ZNF417, ZNF226, TAF8, SOCS1, CHCHD6, MARS1, ARHGAP9, BUB1B, CNIH4, FRA10AC1,
QTRT2, HIBADH, CCDC191, TMEM101, ZNF165, PPRC1, CDC25A, ZNF367, WRAP73, RABAC1, STX16, MRPL21, IGHMBP2, SNAP47, SMPD3, JMJD4, CWC25, ZNF268, HACE1, DPF1, SAP130, PTOV1, PPIB, EXOSC4, UQCC4,
ZNF211, TMEM150A, MRPL44, ZNF550, FYCO1, PRRG2, NOSIP, DNAAF3, ZSCAN2, ZNF224, TSNAX, PANK4, ZNF318, UBE2H, B3GALNT2, MAX, TRAPPC3, NBPF1, CC2D1A, BRME1, PGM2L1, ANKRD40, IFRD2, BCAT2, CDK4,
MORF4L1, ZNF419, TRUB1, MAVS, ZNF584, ZNF169, TP53INP2, DESI2, INTS12, GSTCD, ZNF628, RPL27, GATB, ZFP1, SF3B6, HEMK1, FAM228B, CEP128, STK25, RPS7, SLC38A9, SLC25A19, RAB8B, GDAP1, IFTAP,
OPA1, RBCK1, GPR108, ZNF879, MYL6B, MAP3K3, SSR2, STX4, SCAMP4, RFX1, ADAT3, TSSC4, COMMD9, GID8, DIDO1, TBC1D8B, RPS3, MYBL1, MRPS22, UCK1, HNRNPDL, EXOC6B, ENOPH1, RAB5C, MPI,
ZNF17, BMS1, ZNF84, VKORC1, LRWD1, ALKBH4, DPM2, RIDA, POP1, ATG4C, RBL2, PUS3, DDX25, UTP3, KAT2A, RAB29, ARMH3, NOP14, GRK4, DDX47, PSMD2, EIF1AD, BANF1, RPS26, NDUFAF5,
ESF1, AGL, ZCCHC8, ZNF549, RPP21, TMEM208, FBXL9P, ZW10, LCORL, SYNJ2BP-COX16, SYNJ2BP, DCAF10, SETMAR, PCID2, CUL4A, ZNF883, ZNF155, ZDHHC14, WRN, PURG, PSMA2, NPRL2, MRPL32, HIKESHI, CYB561D2,
CLINT1, TVP23B, SCAF1, COX7C, TRAK2, STRADB, SLC38A7, THYN1, CREBL2, ACAD8, ARHGAP19, ZNF684, RNMT, NRBF2, MIMS1, VPS50, HEPACAM2, ING1, USP9X, RBBP5, HBP1, CARS1, ZNF624, METTL9, COA3,
CNTD1, USPL1, MEX3A, LMNA, HMGB1, ZNF227, TOR1AIP1, FAM193A, ADSS2, ZNF2, EIF3M, ZNF654, YWHAG, RPS13, MYORG, PUM3, GPKOW, FAM222A, EIF1B, SORT1, PANK3, CDK5RAP1, TMEM109, POLRMT, GPD1L,
SLC35A3, C2, DYNC1I2, UCKL1, LTA4H, PEX26, HDAC8, CTU1, COX16, ITPR1, EXOC4, WDR11, PEX3, DGKE, C17orf67, ADAT2, ALG14, SMUG1, FASTKD1, SUFU, PSMC3, ZNF606, UBL3, RNF34, DYNC2LI1,
ZNF587, MXI1, LRGUK, AFG1L, USP31, GEMIN6, ERO1B, ADAT1, ZNF112, SLC39A13, OSCAR, NUP153, NDUFA3, NCKAP5L, MICOS13, HSD11B1L, CALCOCO2, RPL8, INPP5B, FRAT1, STAT3, RBBP9, LARS1, BET1, PSD,
RPP30, NICN1, TMEM245, SEL1L, ZNF776, PPP1R12C, MTIF2, SNAPC3, FMC1-LUC7L2, FMC1, ALG10B, TUT1, NOL12, MGRN1, KIAA0232, ZNF773, RALBP1, EXD2, RAB30, KRR1, CCDC77, BDH2, ZDHHC16, EXOSC1, GFUS,
ABCC5, STK32C, MEN1, LRRC27, WNK1, ZNF37A, TOGARAM1, KLHL28, ABRAXAS2, TIMM21, FBXO15, SLC35B4, SEC11C, ZNF24, ZC3H11A, RPL6, TMEM160, M6PR, KLRG1, DTX2, ZNF286A, TNFAIP1, IFT20, MARCHF5, CPEB3,
ZNF260, SESN1, CEP57L1, VAMP7, TMOD3, ZSWIM8, RIC8B, AHCTF1, NR1H2, IPO7, FIS1, DDA1, ZNF749, ZFYVE1, CRTC2, POGLUT2, BIVM, TMEM242, SLC30A7, EXTL2, UFD1, NAT1, CDC45, DPM3, SSBP1,
N4BP2, GMPPA, RBM41, ZNF225, SNX27, NMT1, EXOSC5, DCAKD, BCKDHA, ZBTB7A, BOD1, ZNF691, ZNF566, WWOX, SERBP1, ZNF230, AMT, RDH14, BCKDK, NUP205, PDIA5, BUB3, PRMT6, HAUS6, DRC7,
CHCHD3, ACP6, RPL15, ATP13A2, FAM234B, DGAT1, ZNF485, PA2G4, LMAN2, DCAF1, POLDIP3, KBTBD6, DNAJB4, TRIM16, TMEM161A, TMTC3, SPAST, JRK, CEP290, ACTR3, DRG2, DERL1, PLEKHB1, ZNF805, PPIL2,
UFSP2, TEFM, FOXO4, AP2M1, ABCB6, ZNF180, IPO13, GALM, RNASEH2C, RAD51B, EPN1, ZNF547, TRAPPC2B, LEMD2, CDK8, CDC6, ZNF416, ENTREP3, ERI3, POLR2E, MRPL19, ZNF274, VPS45, TIMM22, PSMD10,
NMNAT1, LZIC, ELP6, DLC1, ATG4A, RETSAT, ZNF324, EXO1, CLPB, ZUP1, TBC1D23, KIAA1191, UTP11, SRPRB, FAM168A, MITD1, WDR46, PFDN6, ZNF772, TMEM115, OLIG2, GTF3C3, RUVBL1, ZNF222, PRMT5,
JARID2, LAMP1, TBC1D31, SPC25, RSPH1, IGSF9B, SMIM13, PPP1R14B, MVB12A, ZNF548, HSD17B4, CTDSP2, SNRNP200, POLR2J3, HSCB, CHEK2, RNF121, LOC100133315, CEP43, AKIRIN2, TAF6, SPECC1, SMIM30, CNPY4, ADCK1
